Organism: Drosophila melanogaster
Source: Alliance of Genome Resources disease annotations
Evidence codes: IEA electronic annotation

Associated genes (1):
- THG (tRNA-histidine guanylyltransferase): implicated via orthology, IEA based on THG1L (Hsa)

Disease: autosomal recessive spinocerebellar ataxia 28
An autosomal recessive cerebellar ataxia characterized by onset in early childhood of mildly delayed motor development, gait ataxia, incoordination of fine motor movements, and dysarthria that has material basis in homozygous mutation in the THG1L gene on chromosome 5q33.
Identifier: DOID:0070409
Synonyms: SCAR28; THG1L-RELATED DISORDER
Parent terms: is a autosomal recessive cerebellar ataxia
